cellular response to nitrogen starvation
Escherichia coli K-12, Gene Ontology annotations

Any process that results in a change in state or activity of a cell (in terms of movement, secretion, enzyme production, gene expression, etc.) as a result of deprivation of nitrogen.

Identifier: GO:0006995
Parent terms: is a cellular response to starvation; is a cellular response to nitrogen levels
Aspect: biological process
Evidence codes: IEP expression pattern; IMP mutant phenotype

Genes annotated directly (3):
- argT (lysine/arginine/ornithine ABC transporter periplasmic binding protein): acts upstream of or within, IEP PMID:11121068
- gabP (4-aminobutanoate:H(+) symporter): acts upstream of or within, IEP PMID:2188954
- yeaG (protein kinase YeaG): acts upstream of or within, IEP PMID:26621053; IMP PMID:26621053
